Transcription factor: SMAD3 (SMAD family member 3)
Organism: Homo sapiens
Source: ChEA3, ReMap ChIP-seq library
Content: genes near the strongest ChIP-seq peaks of the factor, merged over experiments

Putative targets (1454):
TGFBI, NKILA, PMEPA1, SMAD7, MYH9, ID1, EPHA2, RNU6-384P, MIR3193, ERRFI1, SMAD3, TNFRSF1A, RN7SL391P, KRT7, RHOF, LINC01089, CHD2, SETD1B, DLGAP1-AS2, PLAU, IER2, STX10, HM13-AS1, DLGAP1-AS1, MIR3175,
KLF6, SLC2A1-DT, SLC2A1, MIR4492, UPK2, SERPINE1, BCL9L, HMGA1, MIR6835, STK11, SBNO2, DUSP6, MIR661, KRT7-AS, CAPN2, ETS2, IRF2BP2, MIR23A, MIR27A, MIR24-2, RNU6-993P, LINC00880, CHASERR, LINC00592, LINC02874,
KRT86, ADAMTSL4-AS1, MT-ND4, MT-ND4L, MT-TR, MT-ND3, MT-TG, MT-TH, MT-TS2, MT-TL2, MT-ND5, FOSL1, MT-CO3, MT-ATP6, MT-ATP8, RN7SL600P, MT-TK, C10orf55, RARA, SDC4, MT-CO2, MT-TD, MT-TS1, MCL1, RN7SL688P,
MT-ND6, MT-TE, MT-CYB, GADD45B, MT-CO1, MT-TY, MT-TC, MT-TN, MT-TA, MT-TW, TSPAN5, LTBP3, MT-ND2, MT-TM, MT-TQ, MT-TI, C1orf116, IRF2BPL, RN7SL473P, MT-TT, MT-TP, TNFRSF12A, CLDN6, CRABP2, MT-ND1,
MT-TL1, CCDC85B, MIR100, SMIM29, PFKFB2, CLDN9, ZBTB7B, FIBP, GPRC5A, MT-RNR2, MT-TV, THOC6, LENEP, LINC01303, HCFC1R1, ENO1-AS1, CCN1, ENO1, BMF-AS1, HM13, TNRC18, FLAD1, MIDN, MT-RNR1, MT-TF,
SMG9, TRIO, LAMB3, MIR4258, DDAH1, RNU6-1248P, CIRBP, ZNRD2-DT, ZNRD2, CKS1B, SHC1, MIR4530, ZFP36, PAGR1, PRRT2, AMIGO2, MIR5684, BCL3, RNU6-304P, PCED1B, FAM89B, ATXN1, PLEKHG2, MVP, MAZ,
RN7SL619P, MIR1469, HEXB, METTL25B, RNA5SP429, ISG20L2, LIF-AS1, ZFP36L1, DHRS3, GPC6, ENC1, CLCF1, CXXC5-AS1, JUNB, LTBR, NANOS3, MIRLET7A2, BHLHE40-AS1, SLC16A3, CXXC5, KRT19, LINC02288, ITGA3, C11orf68, DRAP1,
LIF, AP1S1, MIR3188, NDST1-AS1, NDST1, JUND, SYS1, EHBP1L1, BHLHE40, SNORD28, SNORD27, SNORD30, SNHG1, SLC3A2, SNORD25, SNORD26, MIR6728, SNORD22, MIR6827, MIR6787, ZNF503, RNA5SP165, ZNF503-AS2, ATP5F1D, TPT1-AS1,
TPT1, LINC01629, C11orf91, SNORA31, MALAT1, MIR6829, SYS1-DBNDD2, ZSWIM6, CDH1, CTBP2, ELF3-AS1, LINC03040, RN7SKP239, SOCS3, SPATS2L, LINC02324, KRT15, LINC00184, FOSL2, CTSW, NR2F2-AS1, FOXO3, MRPL24, ANXA2, SNORA73B,
LINC02028, NES, POLD4, PTK2, BMF, HES1, ACTN4, JUP, KPNA7, MIR4653, CIRBP-AS1, SCNN1A, SNORA73A, H3C10, RN7SL541P, RFFL, TMEM156, NEAT1, JADE2, ELF3, ZSWIM4, NR2F2, H2AC14, H2BC14, MIR1208,
NEK8, AMOTL2, TLCD1, SNORD12, SNORD12B, KCNN4, NIBAN2, MIR5188, UBC, CBARP, H4C11, SNORD12C, SLC25A37, LINC01843, H2AC13, ZNFX1, MIR8085, KLHL5, HAPSTR1, H2BC13, SNHG3, ZFAS1, H4C12, RCC1, BICDL2,
PHLDA1, F2RL1, SNORD4B, WDR74, RNU2-2, SNORD42A, CALM2, ASPH, MIR4470, DDIT4, MIR612, MIR4799, SNORD4A, KDM6B, PRCC, NUAK2, DDIT4-AS1, CCDC33, PFN1, PKM, AHNAK, CCDC57, MIR21, NRP2, RN7SL356P,
ENO3, KRT80, HEXIM1, PYGO2, ARHGAP10, SNORD42B, IER5, ITGB6, HEXIM2, YOD1, G0S2, RN7SL39P, DDX47, KCMF1, ALCAM, FLNB, CDC6, TECR, PMAIP1, LINC01775, H2BC15, ZFP36L2, CRIPTO, RNU6-450P, RPL23A,
H3C4, H2AC7, H2BC7, IQCN, H2AC15, ACTB, ITGB7, LINC02004, MIR6510, GADD45A, LINC01126, SCYL1, CDKN1B, ZC3H12A, RAB34, LITATS1, H4C4, PHF23, ARHGEF19-AS1, LINC00881, TMEM88, GABARAP, H4C5, H1-5, LINC00963,
H3C11, VGF, PRDX2, LRRC2-AS1, EXT1, PAWR, DUSP1, TNIP1, PCAT1, H4C13, PLEKHG6, JUN, MIR6740, LAMC2, JUN-DT, C8orf58, APOLD1, GAPLINC, BCOR, FAM174C, H2AC16, MIR6732, NHSL3, MIR6881, RN7SKP119,
EFEMP2, MIR4257, ZNF532, MIR29B1, LRATD2, MIR99B, B4GALT1-AS1, DVL2, EDN1, CYB5D1, MIRLET7E, KRT18, B4GALT1, RN7SL215P, MIR125A, DOCK5, SPACA6, RN7SL734P, SPAG7, SPACA6-AS1, TRIM47, BCL6, ELP5, KIF22, KRT8,
CTDNEP1, RARG, STEAP3, LINC02257, MIR29A, GIPC1, ABALON, MED29, DRC10, TPCN1, RNU6-456P, PAF1, TRAF4, FBXO32, RPL26, RN7SL236P, LMCD1, CAV1, RPS16, RNA5SP44, MIR6864, SUPT5H, NODAL, S100A5, SEMA3C,
TUFT1, H3C12, H2AC17, MIR6865, CSNK1D, VPS37B, TMEM63A, KRABD2, MIR6747, CCAR2, UQCRHL, MET, H2BC17, S100A3, LINC02205, MAML3, MIR6090, TENT5B, S100A4, BCL2L1, S100A10, CFAP45, MIR4259, OSM, HIF1A-AS1,
JPT2, HIF1A, MLPH, PLEC, RNU7-1, SOX13, PCBP1, MIR554, PTPN6, CXCR5, S100A6, TSKU, B3GNT6, ADAMTSL4, LRRC2, PIM1, NECTIN4, TSC22D2, RARA-AS1, HS6ST2, DVL1, LINC02474, C12orf57, EPCAM, DNMT3B,
ANXA5, VXN, GDF15, CITED2, SLC25A11, ZMYND8, ARID1A, ABTB2, S100A2, AMPD3, UACA, HS1BP3-IT1, CD9, RNF167, CCNL1, MIR5584, SFTA1P, CCND1, STX5, BMP1, ABCC3, CD151, CDCA4, PDGFC, TGM2,
F11R, TRNP1, RNU5F-1, MAFK, RIPK4, MIR1204, CSRNP1, FSCN1, MYC, MIR4260, LINC01348, H2BC8, CLTB, TSPAN15, RHOD, STRA6, NQO2, LINC01011, H3C2, H2AC8, FAT1, MYOF, RNASEH2A, DYNLT1, TRIM8,
CASC11, H4C2, PTPRU, SYTL3, LINC03042, PIM3, EIF4A2, MMP25, ANXA1, H2AC4, LINC00886, PLEKHG3, POLR2L, SNORA3B, PEDS1, KLHDC9, PEDS1-UBE2V1, TSPAN4, IQCJ-SCHIP1-AS1, LINC02038, PDLIM2, TNS4, LMNB2, SNORD2, MIR4694,
COMMD7, WBP2, PLK3, LINC01970, MIR3189, H4C9, MIR6821, SNORA3A, CD274, BICDL3P, KLF5, LINC02869, RN7SL265P, CAMK2G, RNU5D-1, RN7SL121P, PVT1, RNU7-45P, LINC01273, FAM174B, MXRA8, INAVA, SERTAD4-AS1, MIR200CHG, METTL27,
H2BC12, DYNLT4, CEACAM16, RNA5SP180, H2BC6, H2AC12, EEIG1, TAGLN2, RNU7-26P, MIR200C, TNC, MECR, MIR6088, MIR3143, MIR1248, SNORA81, ADM, BTBD19, STX1A, TUBA4A, MIR141, ABHD11, LINC01983, CRACR2B, PLGRKT,
PCED1B-AS1, SERTAD4, PGS1, HSPB1, CST6, EEF1G, MIR6808, H2AC11, MIR639, TNK2-AS1, SH3RF2, SNORA63, RNU4ATAC15P, MBOAT2, NR2F1, PROCA1, DNAJB1, RPL27A, H2BC11, MIR614, MANCR, CAVIN1, ITPRIPL2, LINC00973, DNAJB2,
SNORA4, BAHCC1, LEFTY1, ANXA2R, MYBPH, PBXIP1, LINC02577, TINAGL1, SNORD66, SOX12, FOXB1, PCBP1-AS1, MIR4740, TMSB4X, MYEOV, MIR324, NR2F1-AS1, STK40, MIR181C, CLDN7, SACK1C, WBP1, RNU6-1238P, MFSD11, MIR636,
EZR, MAPK8IP3, MIR181D, MIR6737, CBLC, SRSF2, SMURF2, RNU6-927P, BCL10, EMP1, ITGB1-DT, AP4M1, RNU6-1105P, BBC3, EZR-AS1, RBM47, SERINC2, SYT12, H4C1, RNF222, MCM7, H2BC5, IRS1, ADGRF1, CTSB,
FBXL18, CREB3L4, LINC02255, EIF4G1, ROR1, P3H4, CDK5, PXN-AS1, CDA, RPLP0, FKBP10, FGD6, LINC02029, TM4SF1, PPP1R14B, TM4SF1-AS1, SLC39A1, MIR3190, INO80B-WBP1, INO80B, VEZT, SLC4A2, MIR106B, MIR93, MIR25,
MNT, TNFRSF10B, METTL23, JMJD6, PIEZO1, BFSP1, MAP3K9, FAM131A, TUBA4B, RNU6-608P, H1-4, BAG3, LINC01619, DCST2, MOGS, DCST1, GREP1, DSTN, P2RY2, ACTG1, PLCB3, CAPN8, CSF2, CFLAR, RN7SL636P,
HSD11B1, EIF1AD, BTG1, CBX3, BANF1, H3C1, TTC6, SNORD83B, LMNA, LSM4, C19orf53, FOXA1, RNF215, COPS6, ATP1B1, ARK2N, TRIM56, MIR4648, H2BC4, H2AC6, HNRNPA2B1, IGF2BP2, ZC3H10, GPR132, ESYT1,
CRTC2, TEAD1, RNU6-968P, VEGFA, RNU6-564P, PLCD3, LDLR, SCARNA12, STEAP3-AS1, TFAP4, RAB11FIP1, SNORD83A, KRT13, RNU7-195P, PLOD2, PARD6B, TACSTD2, LINC01883, MTFP1, SRP14-DT, RPL41, MEX3A, TRIM65, LGI3, SRP14,
ZNF608, ADORA2B, SFN, EHD1, MIR6070, SFTPC, MIR6822, TLE3, RNA5SP236, RPS2, SNHG9, SNORA78, LEKR1, COL1A1, ACBD4, DLG4, GPR19, TNS3, RNF151, UBE2H, STX16, ASIC3, LINC00974, SRSF10, STX16-NPEPL1,
S100PBP, H3C6, RNU6-236P, S100A16, FSCN2, PTMA, KIF2C, RNU7-124P, TMEM184A, MIAT, PXN, CTNND1, SNORA64, NRP1, TBL3, AJUBA, DKK1, MIR559, ABCB8, CGB7, GPR78, FKBP2, PRKG1-AS1, NTF4, LAMA5,
HTR1D, TP53, RN7SL346P, MYOSLID, AFF1, SNORA10, MRPL53, ELK3, FGF1, RDUR, ARRB1, WRAP53, NBEAL2, GPX4, SLC20A1, PNPLA2, ID3, ABHD2, MIR6814, GPR137, MIR6076, LINC01711, SLC38A2, MIR6730, ZNF775,
SHB, SKIL, SNORA57, AREG, CSKMT, CNN2, MYADM, C11orf98, FHOD1, LRRC25, CDC42BPG, INF2, H2BC3, TAS1R3, LINC01714, SNORD43, TCF7L2, CYP1B1-AS1, ATG9B, MPRIP, PPP1R13L, TNFAIP3, USP25, TNK2, SEMA4B,
POLR1G, LINC01907, MIR561, GRHL3, GPR183, LINC02410, H1-1, SEPHS1, RN7SL499P, BTBD18, GAPDH, PPP3CA, YARS1, MIR4284, AGRN, RNU6-2, CFL1, GP1BA, EFNA2, RAI1, FOSB, PADI1, MIR1244-1, C3orf52, TRIM2,
TMEM259, CAB39, CEBPB, GRAMD2B, SP3, JTB, QSOX1, ADAM9, ITGB1, TM2D2, BEST4, COQ5, NT5E, MIR4710, H3C3, SERTAD1, RNU6-230P, CDC42EP1, NACC1, VTRNA2-1, CEBPB-AS1, UQCC3, CGB8, TRIB1, WEE1,
SNORD50B, RNF10, PHB2, RN7SL470P, CCDC12, SPRY4, GJB3, SH2B3, TILAM, EMG1, TYMP, PNRC2, HDGF, RPL3, ITGA5, KYAT1, CDC42EP4, RPS14, LUCAT1, S100A14, SNHG5, SLC6A6, HSP90AB1, CIMAP1B, C6orf141,
MED15, SPRY4-AS1, MICAL2, KLHL22, RNU6-118P, MUC1, LAMC1, RN7SL466P, SPINT1-AS1, LRRC8A, NDUFB10, SACK1A, PCDH1, SPINT1, LTBP2, CEP95, MIR192, GULP1, POLR2E, ZNF3, LBHD1, MAF1, TRMT1, ISG15, CCDC97,
CASTOR1, PER1, MIR194-2, NT5C, CYC1, MB21D2, RNU5E-6P, CGN, ACADVL, TMEM91, MIR92B, LINC00840, CD59, ECSIT, CATSPER1, EID3, PDGFB, HES4, SOX4, RIC1, MIR6504, DBP, ARHGAP30, JADE1, RN7SL208P,
PTP4A2, MXRA7, UNC13D, RN7SKP69, IFI35, CAPNS1, MEF2D, REPIN1, RPL18, DUSP5, SPHK2, IER5L, GNA12, ATP2C2, RNU6-765P, TRIP6, RDH5, RPS3, PABPC1, PPP1R15B, MRPL38, SNORD60, MRPS18A, ANKRD10, DDX5,
MIR6886, RPL27, LRP11, GALNT7, P2RY6, CNN1, SNHG19, SNORD15A, MIR6875, UPP1, VAMP2, CDK6, TRAPPC3, FZD2, CHI3L1, GLB1L, ZBED11, CGB5, FBXL5, MIR5047, RNU6-880P, STK16, TRAF7, ITGA7, BLOC1S1,
MAP7D1, IL11, SCO2, KCNA7, MIR3064, MTUS1, PGPEP1, FSTL3, MIR7845, RNU7-181P, LFNG, MIR4708, RN7SKP16, AURKAIP1, HK2, RN7SKP198, DDX60L, SPEN, PA2G4, TCEAL1, RNU6-247P, SACK1C-AS1, TMEM44-AS1, TRDMT1, LINC01460,
RNU6-15P, RPL3L, FLNA, EMD, NOXO1, GFER, USP3, PTPRJ, ITGA2, ATN1, RPPH1-3P, MIR222HG, EIF6, RTKN, PSMD2, RNU6ATAC41P, RN7SL513P, SEMA7A, THAP9, FASTK, BCYRN1, KLF7, TGFB1, CISH, SNORA65,
DAPK3, MIR6741, KLF10, THAP9-AS1, MIR326, SMCR2, NHERF2, LINC01358, ARMC7, CD79A, CA11, SACK1E, RN7SL190P, SEC31A, SNORD118, MAPKAPK3, NTN4, POLG2, TRIP10, CTDSP2, INTS5, MIR5194, IL4R, CAP1, MIR5581,
RPL10, LINC02915, DPM2, ISLR, MIR194-2HG, TRABD2A, LINC00862, LINC01847, PDLIM7, TM7SF2, GOLPH3, BASP1-AS1, RPL12, GPR108, MIR4505, LRSAM1, SNORD15B, PTPN14, TMUB1, PTGER1, LINC01154, MIR3137, MRPS23, TRA2B, WDR97,
PALD1, SCEL, LBR, PPP1R14D, SRRT, ERCC1, TFAP2A, CASC19, MIR6850, MAPK13, RAB13, SNORA52, LRMDA, ZNF34, TMSB10, KCNK7, RPS21, SLC29A1, NAT16, SLC9A5, RPL8, SEMA3B-AS1, SMURF1, NIT1, RN7SL709P,
ARHGEF1, LTO1, PFDN2, CDH24, HNRNPDL, PTHLH, SFR1, AP3D1, SEMA3B, DBN1, ZG16, DOT1L, SHARPIN, ENOPH1, RPEL1, CCDC9, UBXN1, RNU2-31P, CNPY4, TXN2, LINC02481, S100A1, AGAP3, ADRA1B, TMEM270,
VIM, MUS81, SNHG25, SH2D3A, PDXK, SNORD104, TRIM46, MIR4450, PITPNM2-AS1, TAF6, RNU6-510P, IKBKB, KRTCAP2, MIR6791, SNORA50C, ITGAE, RPS4X, LIVAR, RNU1-7P, SLC16A5, RAB17, OLMALINC, PANCR, RN7SL668P, TMEM190,
SNORD38A, HPCAL1, SPSB1, CDH3, NEK6, ABCA7, FHL3, RNU6-1003P, SPRED2, FABP3, SF3A3, NXF1, CARINH, CFLAR-AS1, SEMA4A, MDS2, ARHGEF19, MIR7111, TFAP2A-AS1, SNORD46, FCRLB, CDS1, TPX2, PGAP3, PYCR2,
GCN1, CCDC80, DENND4B, GARIN5B, MMP14, CDV3, ESRP2, RN7SL328P, MIR1288, ATP9A, FAAP100, SNORD55, SERPINB1, LINC02354, AP2M1, PLEKHA5, VEGFB, RN7SL254P, S100P, PLA2G15, OCIAD2, SNORA70, ZNHIT2, PIDD1, TMEM51-AS2,
ANKRD33B-AS1, SERTAD3, BEND6, KAZALD1, CYP24A1, RPLP2, CGB1, CTNNBIP1, DST, RN7SKP191, LPP-AS2, MIR191, LINC00705, RNU4-90P, MIR6797, RN7SL395P, JAKMIP2-AS1, NDUFAF3, RPL10A, MALL, C11orf86, MALT1, ICAM1, DALRD3, TMEM107,
MIR425, RPS8, FURIN, RN7SL392P, TCEAL3-AS1, PALLD, SBF2, LINC01909, SIAH2, MAP3K2, CD44, CCN2, CPNE7, MRPL4, NOC2L, SNAI1, RN7SKP155, ALDOA, SPTLC3, SYT8, SOX2, LPP, AQP3, NOP16, MIR1303,
KLHL17, MIR548Q, MRGBP, TSC2, ARHGEF3, PCDHGC5, RNPEPL1, RNA5SP146, EFNB2, TTC31, SGCA, CPTP, DNMBP-AS1, PSMG3-AS1, PPP4C, GADD45G, FBXW11, RMDN2-AS1, INTS11, HIGD2A, RNU6-158P, RAPGEF1, C6orf132, CDKN1A, VIM-AS1,
CD63, COQ8B, FGF9, TSTD1, PRSS22, PADI3, MYO6, CHMP1B, CREG2, MYMX, PPRC1, CSAD, DGKH, SNORA61, ABLIM3, ITPKC, SYNGR3, H1-2, MRPS10, SIAH2-AS1, SORL1, CCDC142, PLIN3, SNORA44, NTHL1,
CHMP1B-AS1, GPAA1, SNORD99, ATP10A, BBOX1-AS1, PLLP, ZNF740, MIR6514, DSG2, RNU6-147P, SCAMP2, UTP11, PDP1, TMEM223, EIF1, HDAC7, ZNF319, CEACAM19, CYRIB, TJP2, TMEM179B, LGALS3, MIR548G, TRNAU1AP, S100A13,
IRS2, PPP1R14A, LGR4, DKK3, LINC00330, LINC00431, MIR6748, USB1, LINC02901, GABRE, SLC61A1, ADHFE1, SREBF2, RN7SL713P, PLEKHN1, ZNF598, NPW, PIGC, PROC, LINC02084, PPIF, PANDAR, DELEC1, RNU6-157P, TNNI2,
ANKMY1, MSL1, RASAL2-AS1, HMOX1, ARSJ, LINC00619, JARID2-AS1, ME2, NUAK1, RASAL2, NR1D1, MRI1, RPS12, TMC5, ANGPTL4, H1-6, RN7SL219P, SNORD101, ZNF517, PSMG3, MIR6883, MYL12B, RNU7-97P, SLFN5, VCAN,
RNU6-626P, CDC42SE1, OSMR, OSMR-DT
